# positive regulation of cellular respiration

Organism: Homo sapiens
Source: miEAA, miRPathDB GO Biological process mature

microRNAs (1):
hsa-miR-92a-3p
